Organism: Homo sapiens
Source: miEAA, NPInter mature

microRNAs (1):
- hsa-miR-106a-3p

microRNA set: CTD-2540L5.5
